# Cholesterol, LDL

Organism: Homo sapiens
Source: Harmonizome dataset dbGAP Gene-Trait Associations
Set type: trait
Association: gene-trait associations curated from genetic association studies
Measurement: genetic association by data aggregation from genome-wide association and other genetic association studies

Cholesterol which is contained in or bound to low density lipoproteins (LDL), including CHOLESTEROL ESTERS and free cholesterol. (Experimental Factor Ontology, EFO_0004195)

Genes (304):
CELSR2, APOC1, LDLR, APOB, LDAH, ABCG8, APOE, HMGCR, PCSK9, PSRC1, ZPR1, TIMD4, HPR, SUGP1, FADS1, SERPINE2, TOMM40, TOP1, DOCK7, GPD2, SLC22A1, HNF1A, ST3GAL4, ABCG2, HLA-DRA,
FSAF1, LPA, STIM1, PSD3, FADS2, PLEC, PDE4D, ROBO2, NRG3, HNRNPD, SNX31, MYLIP, NYNRIN, NPC1L1, UBR5, BAZ2B, SYCP2L, MTARC1, MACO1, CAMKMT, LY86-AS1, ABCG5, SULT1B1, CELF6, HFE,
DNAH11, TFCP2, FHIT, AKR1C4, GPAM, NAA35, FRK, PPFIBP1, PIK3C2B, EFCAB13, MED12L, PDLIM5, CLNK, MRPL3, SLC24A3, ZYG11B, NOVA1, MBD5, MDGA2, HECTD4, CCDC102B, RALA, PTPRK, COL11A2, RXRB,
NR1H4, EGFLAM, RBM26, IGSF11, ZNF518A, PCDH9, ATOSA, RALYL, ST3GAL1, RBFOX1, THSD7B, WFDC9, WFDC13, DTNBP1, AR, ASB18, EPB41L2, CR1L, LPIN2, PLA2G15, WDFY1, GANC, PTPRD, SND1, CHRNA5,
ATF6, ZNF492, PHACTR1, NAA25, RNF150, GCKR, DOCK6, TNFAIP8, KSR2, TTF2, SSX2IP, KCNQ5, ARIH1, PTEN, TRPS1, CNTNAP5, SLC25A51, ANK1, STXBP4, B3GLCT, PHF20, MMP16, GSDME, DIAPH3, BBS9,
SYT17, CNTNAP2, NAV3, MED6, ZNF804B, OSBPL6, MAMLD1, UVRAG, EDA, SCUBE1, DGKH, IRAG2, SOBP, SUMF1, ABCA1, KYNU, TSHZ2, POU6F2, POLB, TICRR, RBMS3, ADK, AGBL1, TAFA2, HSPA4L,
RAPGEF6, OPRM1, TRA, BCL6B, MSL1, TSPAN5, IRAG1, SLC1A3, FSTL1, ATF2, SPMIP4, CIAO2A, HP, IL17F, ROR1, RGS7, PLA2R1, KLHL29, TGIF1, RIOK2, CCDC7, WWC2, ZNF257, CACNA2D4, NALF1,
CEP68, WDR72, RPA3, MAGI2, GLIS3, TRPC5, MAST4, DAB1, PAMR1, AFTPH, FRMD3, SUGT1P3, FKBP7, GCSAML, L3MBTL4, ASTN2, TMEM108, FBXW8, TEKT5, RELCH, ANK3, ANKS1B, NELL1, NRXN1, NUF2,
TRHR, MUSK, FDCSP, ANK2, SLCO1B3, LUZP2, VPS13B, ST6GALNAC3, CACNA2D3, NXPH1, PRKCA, PROC, ADAMTS12, LRRN2, ADRA1A, TRHDE, TRPA1, SLC7A8, PKHD1, FHOD3, ARHGAP32, ADGRL2, DIAPH2, L3MBTL3, FAM163A,
ZNF37A, LRRC3B, KCNIP4, PNPT1, PLEKHA7, CLDN16, MTUS1, CNTN4, FSTL5, SINHCAF, RSBN1L, ERBB4, ATP1B1, TRAF3IP2, NUDT6, AFG2A, PTPRT, SDC4, PHTF2, IL20RA, DMD, HPGDS, TP63, LARGE1, MTMR7,
PTPRZ1, SCFD2, MROH7, SGCZ, YBX3, LVRN, RPH3A, RORA, SOX5, ARHGAP28, LIMCH1, SSH1, FGF2, GSG1L, ELAPOR1, LMX1A, MTHFS, CERS6, NR3C2, ERCC3, MTAP, HTR2C, SMARCAD1, MAPRE2, RYR3,
REV1, SLC16A10, TJP2, ALDH1B1, SCGN, NXPE1, GABRG3, FMN1, SYBU, VAPB, ADAMTSL1, ANGPTL8, GBP2, KIAA1328, LYRM4, DPYSL2, RIMS2, TLE2, KCNG3, ITGB6, AFAP1L1, LPP, GRM1, ALK, SEMA5A,
SLX4IP, PDE5A, ENG, FGFR2
